Organism: Homo sapiens
Source: Harmonizome dataset GO Cellular Component Annotations 2023
Set type: cellular component
Association: gene-cellular component associations from curated gene annotations
Measurement: association by literature curation

Genes (16):
- CIDEB (cell death inducing DFFA like effector b)
- KLHL12 (kelch like family member 12)
- PDCD6 (programmed cell death 6)
- PEF1 (penta-EF-hand domain containing 1)
- SAR1A (secretion associated Ras related GTPase 1A)
- SAR1B (secretion associated Ras related GTPase 1B)
- SEC13 (SEC13 homolog, nuclear pore and COPII component)
- SEC23A (SEC23 homolog A, COPII component)
- SEC23B (SEC23 homolog B, COPII component)
- SEC24A (SEC24 homolog A, COPII component)
- SEC24B (SEC24 homolog B, COPII component)
- SEC24C (SEC24 homolog C, COPII component)
- SEC24D (SEC24 homolog D, COPII component)
- SEC31A (SEC31 homolog A, COPII component)
- SEC31B (SEC31 homolog B, COPII component)
- TMED7 (transmembrane p24 trafficking protein 7)

Set: COPII vesicle coat
One of two multimeric complexes that forms a membrane vesicle coat. COPII is best characterized in S. cerevisiae, where the subunits are called Sar1p, Sec13p, Sec31p, Sec23p, and Sec24p. Vesicles with COPII coats are found associated with endoplasmic reticulum (ER) membranes at steady state. (Gene Ontology, GO_0030127)
Link: http://amigo.geneontology.org/amigo/term/GO:0030127
